Organism: Homo sapiens
Source: DSigDB
Evidence: kinase inhibitor profiling, MRC panel

Targets (19):
- BTK (Bruton tyrosine kinase): 14.0% of control activity at 10.00uM
- CAMK1 (calcium/calmodulin dependent protein kinase I): 2.0% of control activity at 10.00uM
- CHEK1 (checkpoint kinase 1): 11.0% of control activity at 10.00uM
- CHEK2 (checkpoint kinase 2): 8.0% of control activity at 1.00uM; -5.0% of control activity at 10.00uM
- IGF1R (insulin like growth factor 1 receptor): 3.0% of control activity at 10.00uM
- INSR (insulin receptor): 13.0% of control activity at 10.00uM
- MAP2K1 (mitogen-activated protein kinase kinase 1): 11.0% of control activity at 10.00uM
- MAP4K2 (mitogen-activated protein kinase kinase kinase kinase 2): 13.0% of control activity at 1.00uM
- MAPK15 (mitogen-activated protein kinase 15): 11.0% of control activity at 10.00uM
- PAK4 (p21 (RAC1) activated kinase 4): 6.0% of control activity at 10.00uM
- PAK5 (p21 (RAC1) activated kinase 5): 6.0% of control activity at 10.00uM
- PHKA2 (phosphorylase kinase regulatory subunit alpha 2): 15.0% of control activity at 10.00uM
- PIM1 (Pim-1 proto-oncogene, serine/threonine kinase): 15.0% of control activity at 10.00uM
- PIM3 (Pim-3 proto-oncogene, serine/threonine kinase): 5.0% of control activity at 10.00uM
- PRKD1 (protein kinase D1): 2.0% of control activity at 10.00uM
- SRC (SRC proto-oncogene, non-receptor tyrosine kinase): 13.0% of control activity at 10.00uM
- STK3 (serine/threonine kinase 3): 10.0% of control activity at 10.00uM
- SYK (spleen associated tyrosine kinase): 9.0% of control activity at 1.00uM; 0.0% of control activity at 10.00uM
- YES1 (YES proto-oncogene 1, Src family tyrosine kinase): 9.0% of control activity at 10.00uM

Compound: SYK Inhibitor II
